GO term: EARP complex
Species: Drosophila melanogaster
Database: Gene Ontology annotations
Description: A quatrefoil tethering complex required for endocytic recycling.
Identifier: GO:1990745
Parent terms: is a protein-containing complex; part of recycling endosome
Aspect: cellular component
Evidence codes: IBA biological aspect of ancestor; IEA electronic annotation

Genes annotated directly (2):
- Vps50 (Vacuolar protein sorting 50): part of, IEA; IBA
- Vps51 (Vacuolar protein sorting 51): part of, IBA
